Muckle-Wells syndrome
Rattus norvegicus, Alliance of Genome Resources disease annotations

A syndrome characterized by episodic skin rash, arthralgias, and fever associated with late-onset sensorineural deafness and renal amyloidosis that has material basis in heterozygous mutation in the NLRP3 gene on chromosome 1q44.

Identifier: DOID:0050854
Synonyms: CAPS2; cryopyrin-associated periodic syndrome 2; FAMILIAL AMYLOID NEPHROPATHY WITH URTICARIA AND DEAFNESS; MWS; neutrophilic urticaria; UDA syndrome
Parent terms: is a autosomal dominant disease; is a urticaria; is a Cryopyrin-Associated Periodic Syndromes; is a Deafness; is a amyloidosis
Evidence codes: IEA electronic annotation

Associated genes (2):
- Nlrp3 (NLR family, pyrin domain containing 3): implicated via orthology, IEA based on NLRP3 (Hsa)
- Il1rn (interleukin 1 receptor antagonist): implicated via orthology, IEA based on IL1RN (Hsa)
